# amine metabolic process (GO:0009308)

Organism: Homo sapiens
Source: miEAA, GO Annotations indirect mature

microRNAs (160):
hsa-miR-3145-5p, hsa-miR-8057, hsa-miR-3929, hsa-miR-4441, hsa-miR-136-5p, hsa-miR-24-3p, hsa-miR-7977, hsa-miR-186-5p, hsa-miR-30c-1-3p, hsa-miR-126-5p, hsa-miR-149-3p, hsa-miR-200a-3p, hsa-miR-4270, hsa-miR-3612, hsa-miR-6499-3p, hsa-miR-4284, hsa-miR-6074, hsa-miR-15a-3p, hsa-miR-6799-5p, hsa-miR-6780a-5p, hsa-miR-556-3p, hsa-miR-6800-5p, hsa-miR-6756-5p, hsa-miR-6766-5p, hsa-miR-6785-5p,
hsa-miR-23a-3p, hsa-miR-1273h-3p, hsa-miR-96-3p, hsa-miR-548j-3p, hsa-miR-6844, hsa-miR-3064-5p, hsa-miR-7106-5p, hsa-miR-6888-5p, hsa-miR-3689c, hsa-miR-130a-5p, hsa-miR-4723-3p, hsa-miR-2467-3p, hsa-miR-5694, hsa-miR-6086, hsa-miR-548aj-3p, hsa-miR-6893-5p, hsa-miR-6516-5p, hsa-miR-6513-5p, hsa-miR-181d-5p, hsa-miR-4257, hsa-miR-23c, hsa-miR-335-5p, hsa-miR-7-5p, hsa-miR-331-3p, hsa-miR-4699-5p,
hsa-miR-1827, hsa-miR-506-5p, hsa-miR-4505, hsa-miR-383-3p, hsa-miR-6883-5p, hsa-miR-155-5p, hsa-miR-5580-3p, hsa-miR-3678-3p, hsa-miR-548am-3p, hsa-miR-765, hsa-miR-548ae-3p, hsa-miR-4430, hsa-miR-6765-3p, hsa-miR-1293, hsa-miR-302f, hsa-miR-6779-5p, hsa-miR-6845-3p, hsa-miR-4761-5p, hsa-miR-6842-3p, hsa-miR-211-3p, hsa-miR-766-5p, hsa-miR-6807-5p, hsa-miR-6504-3p, hsa-miR-22-5p, hsa-miR-3622b-3p,
hsa-miR-631, hsa-miR-6822-3p, hsa-miR-126-3p, hsa-miR-455-3p, hsa-miR-3652, hsa-miR-3622a-3p, hsa-miR-550b-3p, hsa-miR-3689a-3p, hsa-miR-665, hsa-miR-5787, hsa-miR-650, hsa-miR-3165, hsa-miR-5011-5p, hsa-miR-6873-3p, hsa-miR-1282, hsa-miR-3183, hsa-miR-3127-5p, hsa-miR-4252, hsa-miR-6769b-3p, hsa-miR-548x-3p, hsa-miR-675-5p, hsa-miR-4722-5p, hsa-miR-548aq-3p, hsa-miR-6769a-5p, hsa-miR-2116-5p,
hsa-miR-181b-5p, hsa-miR-4433a-3p, hsa-miR-1273h-5p, hsa-miR-4486, hsa-miR-6817-3p, hsa-miR-5589-5p, hsa-miR-30b-3p, hsa-miR-3689b-3p, hsa-miR-363-5p, hsa-miR-23b-3p, hsa-miR-219b-3p, hsa-miR-873-5p, hsa-miR-4768-3p, hsa-miR-4683, hsa-miR-181c-5p, hsa-miR-4529-5p, hsa-miR-3913-5p, hsa-miR-6776-5p, hsa-miR-5092, hsa-let-7a-5p, hsa-miR-4677-5p, hsa-miR-4483, hsa-miR-940, hsa-miR-1910-3p, hsa-miR-30c-2-3p,
hsa-miR-4728-5p, hsa-miR-6788-5p, hsa-miR-4478, hsa-miR-3122, hsa-miR-190a-3p, hsa-miR-6511a-5p, hsa-miR-4262, hsa-miR-6769b-5p, hsa-miR-485-5p, hsa-miR-7110-3p, hsa-miR-450a-1-3p, hsa-miR-4746-3p, hsa-miR-181a-5p, hsa-miR-519d-5p, hsa-miR-4733-3p, hsa-miR-548ah-3p, hsa-miR-1247-3p, hsa-miR-887-5p, hsa-miR-1277-5p, hsa-miR-1226-3p, hsa-miR-3691-3p, hsa-miR-335-3p, hsa-miR-760, hsa-miR-4466, hsa-miR-6741-5p,
hsa-miR-6808-5p, hsa-miR-6504-5p, hsa-miR-6748-5p, hsa-miR-6856-3p, hsa-miR-6745, hsa-miR-377-5p, hsa-miR-4649-3p, hsa-miR-7160-5p, hsa-miR-6754-5p, hsa-miR-6884-5p
